UNC3866
Homo sapiens, Probes & Drugs

Targets (8):
- CBX8 (chromobox 8): biochemical pActivity 5.92
- CBX6 (chromobox 6): biochemical pActivity 6.21
- CBX4 (chromobox 4): antagonist; biochemical pActivity 7.03
- CBX7 (chromobox 7): antagonist; biochemical pActivity 7.01
- CDYL2 (chromodomain Y like 2): biochemical pActivity 6.07; cellular pActivity 6.07
- CDYL (chromodomain Y like): biochemical pActivity 6.04
- CBX2 (chromobox 2): biochemical pActivity 5.75
- CDY1 (chromodomain Y-linked 1): biochemical pActivity 5.2; cellular pActivity 5.2
